Gene list: Gap-filling DNA Repair Synthesis And Ligation In TC-NER R-HSA-6782210
Species: Homo sapiens
Database: Enrichr library Reactome 2022
Set type: genes taking part in a curated pathway
Resource: https://reactome.org/download-data

Genes (64):
- ISY1-RAB43 (ISY1-RAB43 readthrough)
- UVSSA (UV stimulated scaffold protein A)
- POLE (DNA polymerase epsilon, catalytic subunit)
- POLD2 (DNA polymerase delta 2, accessory subunit)
- POLR2I (RNA polymerase II subunit I)
- TCEA1 (transcription elongation factor A1)
- POLR1B (RNA polymerase I subunit B)
- POLR2K (RNA polymerase II, I and III subunit K)
- RPS27A (ribosomal protein S27a)
- POLR2A (RNA polymerase II subunit A)
- MNAT1 (MNAT1 component of CDK activating kinase)
- SLC19A1 (solute carrier family 19 member 1)
- RFC5 (replication factor C subunit 5)
- RFC2 (replication factor C subunit 2)
- CCNH (cyclin H)
- POLK (DNA polymerase kappa)
- GTF2H3 (general transcription factor IIH subunit 3)
- GTF2H4 (general transcription factor IIH subunit 4)
- POLD4 (DNA polymerase delta 4, accessory subunit)
- RPA3 (replication protein A3)
- PCNA (proliferating cell nuclear antigen)
- POLR2H (RNA polymerase II, I and III subunit H)
- GTF2H5 (general transcription factor IIH subunit 5)
- EP300 (EP300 lysine acetyltransferase)
- PPIE (peptidylprolyl isomerase E)
- POLD1 (DNA polymerase delta 1, catalytic subunit)
- GTF2H1 (general transcription factor IIH subunit 1)
- CUL4B (cullin 4B)
- ERCC8 (ERCC excision repair 8, CSA ubiquitin ligase complex subunit)
- POLR2C (RNA polymerase II subunit C)
- USP7 (ubiquitin specific peptidase 7)
- XAB2 (XPA binding protein 2)
- ERCC2 (ERCC excision repair 2, TFIIH core complex helicase subunit)
- POLR1A (RNA polymerase I subunit A)
- DDB1 (damage specific DNA binding protein 1)
- HMGN1 (high mobility group nucleosome binding domain 1)
- POLR2G (RNA polymerase II subunit G)
- POLR2F (RNA polymerase II, I and III subunit F)
- POLR2L (RNA polymerase II, I and III subunit L)
- POLR2D (RNA polymerase II subunit D)
- POLE4 (DNA polymerase epsilon 4, accessory subunit)
- POLE3 (DNA polymerase epsilon 3, accessory subunit)
- RFC3 (replication factor C subunit 3)
- ZNF830 (zinc finger protein 830)
- CUL4A (cullin 4A)
- POLD3 (DNA polymerase delta 3, accessory subunit)
- PRPF19 (pre-mRNA processing factor 19)
- POLR2E (RNA polymerase II, I and III subunit E)
- POLR2J (RNA polymerase II subunit J)
- ERCC3 (ERCC excision repair 3, TFIIH core complex helicase subunit)
- RFC4 (replication factor C subunit 4)
- LRIG3 (leucine rich repeats and immunoglobulin like domains 3)
- UBA52 (ubiquitin A-52 residue ribosomal protein fusion product 1)
- CDK7 (cyclin dependent kinase 7)
- GTF2H2 (general transcription factor IIH subunit 2)
- RBX1 (ring-box 1)
- ERCC6 (ERCC excision repair 6, chromatin remodeling factor)
- UBB (ubiquitin B)
- POLE2 (DNA polymerase epsilon 2, accessory subunit)
- XRCC1 (X-ray repair cross complementing 1)
- LRIG1 (leucine rich repeats and immunoglobulin like domains 1)
- UBC (ubiquitin C)
- AQR (aquarius intron-binding spliceosomal factor)
- POLR2B (RNA polymerase II subunit B)
